glycine encephalopathy
Xenopus laevis, Alliance of Genome Resources disease annotations

An amino acid metabolic disorder that involves abnormally high levels of the amino acid glycine in bodily fluids and tissues.

Identifier: DOID:9268
Synonyms: GCE; glycine encephalopathies; NKH; non ketotic hyperglycinemia; nonketotic hyperglycinemia; non-ketotic hyperglycinemias
Parent terms: is a autosomal recessive disease; is a Metabolic Brain Diseases, Inborn; is a amino acid metabolic disorder
Child terms with annotated genes: glycine encephalopathy 2 (2); glycine encephalopathy 1 (2); multiple mitochondrial dysfunctions syndrome 2 (1)
Evidence codes: IEA electronic annotation

Associated genes (6):
- slc6a9.L (solute carrier family 6 member 9 L homeolog): implicated via orthology, IEA based on SLC6A9 (Hsa)
- gldc.L (glycine decarboxylase L homeolog): implicated via orthology, IEA based on GLDC (Hsa)
- slc6a9.S (solute carrier family 6 member 9 S homeolog): implicated via orthology, IEA based on SLC6A9 (Hsa)
- gldc.S (glycine decarboxylase S homeolog): implicated via orthology, IEA based on GLDC (Hsa)
- amt.L (aminomethyltransferase L homeolog): implicated via orthology, IEA based on AMT (Hsa)
- amt.S (aminomethyltransferase S homeolog): implicated via orthology, IEA based on AMT (Hsa)

Further genes annotated to more specific terms (1):
bola3.S
